# NAD+ synthase activity

Organism: Caenorhabditis elegans
Source: Gene Ontology annotations
Aspect: molecular function
Evidence codes: IMP mutant phenotype

Catalysis of the reaction: deamido-NAD+ + NH4+ + ATP = AMP + diphosphate + NAD+ + H+.

Genes annotated directly (1):
- qns-1 (Glutamine-dependent NAD(+) synthetase;NAD/GMP synthase domain-containing protein): enables, IMP PMID:23870130

Identifier: GO:0008795
Synonyms: NAD synthase (AMP-forming); NAD synthase activity
Parent terms: is a acid-ammonia (or amide) ligase activity
